BICR22 UPPER AERODIGESTIVE TRACT TenPx14
Homo sapiens, Enrichr library CCLE Proteomics 2020

Set type: proteins with high abundance in a cell line or tissue by mass spectrometry
Resource: https://portals.broadinstitute.org/ccle

Genes (652):
IFIT3 TOM1 PCNX3 LMO7 CEP104 CILP2 DNAJC25 PERP RNF6 PAQR4 TRANK1 MAN1B1 CLDND1 GC SH3TC1 LUZP1 DGKK CD9 C1QTNF6 JPH3 TGFB1 CLP1 PPFIA2 SLC38A5 COL17A1
FNDC3B SOX15 NECTIN2 WHAMM SPRR3 PLAU OAS2 TRIM8 NADSYN1 SPRYD7 ADAMTS5 GPR180 HRAS SP110 ABHD3 MYH8 SNED1 MFN1 TOR1A KLK5 SEL1L SDF4 IL1RAP HMOX2 HSPH1
RPS6KA4 GNAI3 DCUN1D3 GALNT3 COL4A6 FOSL2 SCD PRNP JADE2 RAB12 TXNDC12 ANGPTL4 LAMP2 B3GAT3 RER1 CEP295 TYMP ZNF462 GALNT6 ADGRG1 RGS19 RHBDL2 MLF2 HOMEZ HSPA8
HLA-F ITGA5 SKAP2 ATF7IP TRIM22 TMEM54 ZNF205 APOC3 COL4A5 TINAGL1 MFSD6 CALB1 RNF150 CDKN1A SQLE TLL2 ENTPD3 MMP14 ERLEC1 GLIPR1 SLC27A4 EAPP HSPA1A MUC20 MGAT1
INHBA CIC SP140 COL4A2 MASP1 SLFN11 GPRIN2 SLC71A2 USP20 NRIP1 H2AC18 SYT7 ERO1A GBP6 SPSB2 RALBP1 CD82 ACTL6B PER3 SLC50A1 RNF19A LRRC41 SAA1 OSMR TJP2
NMNAT1 LY6D DNAJC5 EPHB3 DSG3 RNF145 VDR GRB7 MDM2 XRCC4 PSD4 CHP1 SNIP1 PPP3CC KRT3 ASXL1 ZNF319 PCGF5 CRAMP1 ACTN3 TNFAIP1 CLEC2B ATG9B F3 TMEM87A
CTNNB1 STIM1 PIGL KREMEN2 PKP3 SIRT7 TREM1 MTA2 C6orf89 RAP2B CA1 TOR1AIP1 SACK1B PARP12 SYNGR2 KLHDC7A SLC44A1 STOM PLOD1 FRK STX6 SURF6 C1QL1 SERPINB2 CD63
S100A14 SIAH2 TMEM238 SPRR1B ANKRD22 NAB1 CDK18 HSD17B12 TPBG CRAT ATP11B RAB25 PCDHGC3 GRHL2 SELENOS ICAM1 TMBIM1 SPTLC1 PLXNA2 TAP2 IFI16 ITPR3 TMC1 LAMB3 DHCR7
PDCD6 SREBF1 TIGD2 B4GALT5 SEMA3B LRRC8A PCDH9 LRRC8C JAG1 MARK2 PHLDA3 INPP5K RNF220 PLEKHG3 TOM1L2 LTBR GBP4 TAF6L SELENOT FXR1 LDLR SRPX2 TTF1 MED12L DAPK1
CLOCK ZBTB7A ZNF385A SLC38A3 ZMYM2 NIPAL1 PHRF1 NPC1 OASL TGFA NCEH1 AHNAK MED9 ELOVL1 SPAG16 OAS3 FKBP8 BICDL2 RGS20 IL17RA CTNNA1 B4GALT1 PLAUR PRDM2 SDCBP2
NOMO2 HEMGN RPAP2 SYK ZNF24 NBR1 TP73 PLP2 DOLPP1 CA9 SLCO3A1 SQOR TMEM167B SLC9A1 CEBPD AQP3 NR1H2 TCIRG1 IFIT2 TNIP1 IL36G CCND1 KLK8 MORC3 C4BPA
DSE ADAM8 SPPL2A CCDC61 ITPRID2 RAB3D CSNK1A1 PIGB RAB11A ZNF92 LIMA1 SOD2 GRN XAGE2 TRIM38 KCTD8 APOBEC3B EVPL ULBP2 KLHL27 ZFTRAF1 FAT2 ERP44 KLF4 RNF149
CLDN7 MED27 UGCG MTF1 TPRG1L SEMA3D HBZ SLC49A4 IRF1 BHLHE41 GAS6 FER1L6 GANC FSTL3 ZC3H3 SUN1 FADS3 HSD17B2 CYP4F22 FST FAR1 ZNF114 CLCN2 CARD14 STAP2
XAF1 CDH3 TXNDC11 PML RIN2 STK17A AFAP1L1 CFB PLEKHB2 PRSS22 NT5E DRAM2 ATG13 DSC2 TMEM51 TAPBP RAB21 ANXA8 SFN BHLHE40 SYVN1 ZBBX TTN AMFR APTX
RIGI SDC4 DAPK3 AGTRAP FGFBP1 TSPAN3 HLA-E ADCY9 UBA52 FOSL1 KDM6A S100A2 LAMP1 TRAF7 MX1 ZC3HAV1 SYPL1 PRSS8 KCTD1 BBS1 APOH ZDHHC9 SEC62 RNF13 SFT2D2
ZBTB4 SLIT1 IL1RN MVP CRB3 STON2 BCL3 XDH GDPD3 TRIM16 SACK1H ESRRA LEMD2 CYB5R1 KLK7 SLFN5 STX16 SLC38A2 VANGL1 TFAP2B SACK1G NEUROD1 SAA2 WNT16 GINM1
AFP HCK GALNT8 LDAF1 DNAJC3 TTC14 IGF1R HCAR2 CELSR2 JUNB ESRP2 CELSR1 ZCCHC10 BMP1 ANXA1 SPINT2 SLPI CYP4F11 NDRG1 DAAM1 CCDC126 MOCOS ZNF544 BNC1 ORMDL2
ATP6AP1 MYORG SLC22A23 FAM110A IGSF3 TMEM41A PCSK9 CDC42 TMEM92 BICD2 MYD88 SLAIN2 CCNL1 PTGFRN LYN ZNF185 DNAJB12 TMEM259 TRIM14 NSMF HMCN1 ADAM10 RARG HOXD13 GCC1
COL4A1 CTNNA2 ZNF66 BCAR3 TMEM258 MX2 COXFA4L3 TRIM11 TMEM40 LMNA SETX ENOX2 KNDC1 NPTN ABCC5 IFITM3 S100A11 DMKN P3H2 LIMK2 LAMC2 NECTIN4 MED31 CALML3 TACSTD2
GPRASP1 ADCY3 EHF HDAC9 CDC50A APOL6 SGMS2 KPNA4 NCOA4 CSNK1D PER1 GNB3 MPZL2 INPP5E GPM6A PDGFRL GNAI2 DHRS7 SAMD9 PIK3R3 TMEM63B WDFY2 CD47 TMEM59 ACP3
CRYBG1 TNFAIP3 BAK1 ARHGEF3 GNA15 ZNF274 YY1AP1 SLC33A1 MIGA2 RFNG PTGS1 VEGFC TOR1B NFXL1 TADA1 ZNF35 WDTC1 LRFN4 ITGB6 MBOAT2 DDX60 EXT1 IRF6 FEM1B CGAS
SARAF COL5A3 SERPINB13 TRIM21 PEF1 ARL5B ERAP2 DERL1 BEND5 MYDGF A2ML1 TEX11 PNPLA8 ERCC5 CARD17P FURIN GALNT1 MED13 SAP30L CCL5 FAM3C TP63 DNAJB6 SCEL SNAPC2
TBL1XR1 EPS8L1 ECM1 S100A10 CPNE7 MT-CO1 LNX2 RNF223 TFAP2A DGKA IWS1 CACUL1 LAMA3 SEMA4B DSG2 VAMP8 TMEM132A IFNGR1 KMT5B BMAL1 LYPD3 PEDS1 PORCN RALB COX14
OSTM1 ATP13A3 TAP1 IGF2R ANXA3 AFAP1L2 GRAMD4 TNFSF10 SNAPC3 CT47A1 ANG PROM2 SPRR2D SBSN TBX1 PAK6 SERPINF2 DHRS1 DBP EMC4 PAOX TOPORS SDR16C5 TAF5L CHPF2
STX5 PI3 HDAC1 ZC3H13 ITPKC CMTR2 NBL1 ZFP36 PEX11A ZER1 LRRC8E IL1B TRPM4 CDH1 TNFRSF12A MYO3B NFIL3 SLC12A6 CSNK1E ISG15 COXFA4L2 GNB4 RHOD RAB14 IFFO2
S100A16 TOR4A TNFRSF1A AREG EPPK1 ANXA2 HNRNPUL2 RHBDF2 ESRP1 KLHL26 KLK10 PLXNB2 LRP10 GNB2 APOL1 KCTD5 PPFIA1 ECT2 PKP1 RRAS ACOT8 LAD1 TRPV4 CLSTN1 OS9
FZD6 COP1
